# nuclear retinoic acid receptor binding (GO:0042974)

Organism: Rattus norvegicus
Source: miEAA, GO Annotations indirect mature

microRNAs (3):
- rno-miR-27a-3p
- rno-miR-27b-3p
- rno-miR-378a-3p
